vertebral hypersegmentation and orofacial anomalies
Rattus norvegicus, Rat Genome Database disease ontology annotations

A syndrome characterized by supernumerary cervical, thoracic, and/or lumbar vertebrae, in association with supernumerary ribs that has material basis in heterozygous mutation in the GDF11 gene on chromosome 12q13.

Identifier: DOID:0070418
Synonyms: GDF11-RELATED CONDITION; VHO
Parent terms: is a autosomal dominant disease; is a spinal disease; is a syndrome
Evidence codes: ISO sequence orthology

Genes annotated directly (1):
- Gdf11 (growth differentiation factor 11): ISO from OMIM; ISO from ClinVar PMID:25741868
